# ITPR3

Organism: Homo sapiens
Source: Harmonizome dataset Pathway Commons Protein-Protein Interactions
Set type: interacting protein
Association: protein-protein associations from low-throughput or high-throughput protein-protein interaction data
Measurement: association by data aggregation

inositol 1,4,5-trisphosphate receptor, type 3. This gene encodes a receptor for inositol 1,4,5-trisphosphate, a second messenger that mediates the release of intracellular calcium. The receptor contains a calcium channel at the C-terminus and the ligand-binding site at the N-terminus. Knockout studies in mice suggest that type 2 and type 3 inositol 1,4,5-trisphosphate receptors play a key role in exocrine secretion underlying energy metabolism and growth. [provided by RefSeq, Aug 2010] (NCBI Entrez Gene Database, 3710)

Genes (449):
ABCD1, ABLIM1, ABLIM3, ACTA2, ACTC1, ACTG1, ACTG2, ACTN1, ACTN2, ACTN3, ACTN4, ACTR2, ACTR3, AKAP9, ALK, ANK1, ANXA2, ANXA6, AP2A1, AP2B1, AP2M1, AP2S1, ARHGAP9, ARPC1A, ARPC2,
ARPC3, ARPC4, ARPC5, ATAD3A, ATP2A1, ATP2A2, ATP5F1A, BCL2L1, BCLAF1, BLNK, BTK, CABP1, CALD1, CALM1, CAMK2A, CAMK2B, CAMK2D, CAMK2G, CANX, CAPZB, CASK, CAV1, CBL, CBLB, CBR1,
CCM2L, CD59, CD79A, CD79B, CDK13, CENPF, CFL1, CFL2, CNGA1, CNGB1, CORO1B, CORO1C, CPLX1, CTTN, DAPK3, DAPP1, DBN1, DDX39B, DDX5, DDX6, DES, DGKZ, DHX9, DLD, DLG4,
DLST, DMD, DNAJA2, DST, DUT, DYNLL1, EEF1A1, EEF1G, EEF2, EGFR, EIF4A1, EIF4A3, EIF4B, EPHA1, EPHB3, EPPK1, FLII, FLNA, FLNB, FN3K, FSCN1, GAK, GMFB, GNA11, GNA14,
GNA15, GNAI1, GNAI2, GNAI3, GNAO1, GNAQ, GNAT1, GNAT2, GNAZ, GNB1, GNB2, GNB3, GNB4, GNB5, GNG10, GNG11, GNG12, GNG13, GNG2, GNG3, GNG4, GNG5, GNG7, GNG8, GNGT1,
GNGT2, GRAP2, GRB2, GRIN1, GRIN2A, GRIN2B, GRIN2C, GRIN2D, GRWD1, GSN, GSTM1, GSTM3, GSTP1, H2AC19, H2BC9, H3C2, H4C6, HADHB, HNRNPA1, HNRNPA2B1, HNRNPF, HNRNPH1, HNRNPH2, HNRNPK, HNRNPU,
HSP90AB1, HSPA1L, HSPA5, HSPA8, HSPB1, HSPD1, HTRA1, IGHD, IGHM, IGKC, IGKV1-5, IGKV4-1, IGLC1, IGLC2, IGLC3, IGLC6, ILF3, IMPDH2, INSL6, IPO7, IQGAP1, IRF7, IRS4, ITGA1, ITGB5,
ITK, ITPR1, JAK2, JAK3, KRT17, KRT18, KRT7, KRT74, KRT8, LAT, LCP2, LIMA1, LMNA, LMNB1, LMO7, LMOD1, LRRFIP2, LUC7L2, LUZP1, MAP2K4, MAP2K7, MAP3K1, MAP3K5, MAPK8IP3, MARK1,
MATR3, MEP1B, MPRIP, MTIF2, MYBPC1, MYBPC2, MYBPC3, MYC, MYH10, MYH11, MYH14, MYH3, MYH6, MYH8, MYH9, MYL1, MYL12A, MYL12B, MYL2, MYL3, MYL4, MYL6, MYL6B, MYL9, MYLK,
MYO18A, MYO1A, MYO1B, MYO1C, MYO3B, MYO6, NCK1, NEB, NEFL, NEXN, NFATC1, NFATC2, NFATC3, NONO, NOS3, NPM1, NUCLEOLIN, P4HB, PABPC1, PAWR, PCMT1, PDCD6, PDLIM5, PDLIM7, PDX1,
PHGDH, PIK3R2, PKM, PLA2G4A, PLA2G4B, PLA2G4C, PLA2G4D, PLCB1, PLCB2, PLCB3, PLCB4, PLCD1, PLCD3, PLCD4, PLCE1, PLCG1, PLCG2, PLCH1, PLCH2, PLCZ1, PLD4, PLEC, PLS3, PPFIA1, PPFIA2,
PPFIA3, PPFIA4, PPIA, PPP1CA, PPP1CB, PPP1R12A, PPP1R9B, PPP2R5E, PPP3CA, PPP3CB, PPP3R1, PPP6R3, PRDX1, PRKACA, PRKACB, PRKACG, PRKCA, PRKCB, PRKCD, PRKCE, PRKCZ, PRKDC, PRMT5, PTBP1, PTEN,
PTK2B, PTPN11, PTPRK, PXN, PYGB, PYGL, PYGM, RAB35, RAB3A, RACGAP1, RAD17, RAI14, RASGRF1, RASGRF2, RASGRP1, RASGRP2, RASGRP4, RBBP7, RCC2, RHO, RIMS1, RPL10, RPL12, RPL18, RPL18A,
RPL21, RPL23, RPL23A, RPL24, RPL26, RPL27, RPL27A, RPL3, RPL30, RPL31, RPL35A, RPL36, RPL4, RPL7, RPLP2, RPS11, RPS13, RPS14, RPS15A, RPS16, RPS18, RPS20, RPS23, RPS25, RPS26,
RPS28, RPS3, RPS3A, RPS5, RPS8, RPS9, RUVBL1, RUVBL2, S100A6, SAFB2, SCIN, SERPINH1, SH3GL3, SH3KBP1, SHC1, SHMT2, SIGMAR1, SIRT7, SLC17A7, SLC25A3, SLC25A4, SMARCA5, SMC6, SMU1, SNAP25,
SNRPD2, SOCS1, SOCS5, SORBS1, SORBS3, SOS1, SPECC1, SPECC1L, SPTAN1, SPTBN1, SRP14, SRP9, SRSF10, SSBP1, STAT3, STIM1, STX1A, STXBP1, SUMO1, SVIL, SYK, SYNPO, SYT1, SYT5, TAOK2,
TCAP, TEC, THRAP3, TLN1, TMOD1, TMOD3, TMX1, TNNC1, TNNC2, TNNI1, TNNI2, TNNI3, TNNT1, TNNT2, TNNT3, TPM1, TPM2, TPM3, TPM4, TRPC1, TRPC3, TRPC4, TRPC5, TRPC6, TRPC7,
TRPM2, TSPOAP1, TTN, TUBA1B, TUBA4A, TUBB, TUBB3, TUBB4B, TUFM, TXK, UACA, UBASH3A, UBB, UBC, UGDH, UNC13B, VAMP2, VAV1, VAV2, VAV3, VCL, VIM, WDR1, XRCC6

Link: http://www.ncbi.nlm.nih.gov/gene/3710
